Organism: Homo sapiens
Source: miEAA, NPInter mature

microRNAs (2):
hsa-miR-3064-3p hsa-miR-370-3p

microRNA set: AP001055.6
